GO term: thiamine metabolic process
Species: Caenorhabditis elegans
Database: Gene Ontology annotations
Description: The chemical reactions and pathways involving thiamine (vitamin B1), a water soluble vitamin present in fresh vegetables and meats, especially liver.
Identifier: GO:0006772
Synonyms: thiamin metabolic process; thiamin metabolism; thiamine metabolism; vitamin B1 metabolic process; vitamin B1 metabolism
Parent terms: is a primary alcohol metabolic process; is a thiamine-containing compound metabolic process
Child terms with annotated genes: thiamine biosynthetic process (1)
Aspect: biological process
Evidence codes: IEA electronic annotation

Genes annotated directly (1):
- tpk-1 (thiamine pyrophosphokinase 1): involved in, IEA
